GO term: protein O-acetylglucosaminyltransferase activity
Species: Drosophila melanogaster
Database: Gene Ontology annotations
Description: Catalysis of the reaction: UDP-N-acetyl-D-glucosamine + [protein]-L-serine = UDP + [protein]-3-O-(N-acetyl-D-glucosaminyl)-L-serine, or UDP-N-acetyl-D-glucosamine + [protein]-L-threonine = UDP + [protein]-3-O-(N-acetyl-D-glucosaminyl)-L-threonine.
Identifier: GO:0097363
Synonyms: O-GlcNAc transferase; O-linked N-acetylglucosaminyltransferase; OGTase; protein O-GlcNAc transferase activity; UDP-N-acetyl-D-glucosamine:protein-O-beta-N-acetyl-D-glucosaminyl transferase
Parent terms: is a acetylglucosaminyltransferase activity; is a catalytic activity, acting on a protein
Aspect: molecular function
Evidence codes: IBA biological aspect of ancestor; IDA direct assay; IEA electronic annotation; IMP mutant phenotype

Genes annotated directly (2):
- sxc (super sex combs): enables, IMP PMID:19666537; IDA (has input stumps; part of positive regulation of fibroblast growth factor receptor signaling pathway) PMID:22375049; IMP PMID:24706800; IMP PMID:25468754; 2 more
- Eogt (EGF-domain O-GlcNAc transferase): enables, IDA PMID:22158438; IMP PMID:23671640; IEA; IBA
